Transcription factor: ZNF584 (zinc finger protein 584)
Species: Homo sapiens
Database: ChEA3 tissue library, colon
Content: genes co-expressed with the factor in samples of this tissue

Co-expressed genes (300):
SIM2, CHAF1B, ZNF543, TYRO3, ACTR3B, ESCO2, ZNF639, TTL, QTRT2, MISO1, EXOSC2, DDX19A, ZNF16, HSPA4L, ARHGEF4, AUNIP, ZNF121, CHEK1, CEP78, NEU3, DFFA, RPGRIP1L, FANCD2, SKA1, ZNF620,
THOC5, ZNF695, PRELID3A, AC007040.11, GINS3, CEP76, NOL9, RPL7L1, KCNJ11, IFT81, MTPAP, CCP110, SLC9A7, RBM28, EXOSC6, CPSF2, DDX18, SEH1L, TRUB2, METTL16, WDR3, FEM1A, NAA25, DHX57, FAM234B,
MCM8, NDUFAF5, NUP107, DHODH, COA7, TMEM145, ZNF286A, NOM1, LRRC37A9P, ZNF616, CEP97, CFAP418, ZNF17, NUDT19, ZNF714, ZNF74, FZD3, DNTTIP2, EIF4E, PDE12, THUMPD1, DDHD2, NKAPD1, TTF2, AP1S3,
FUT1, SPC24, GSTO2, IZUMO2, TERF1, VIRMA, MED17, PCGF6, CCDC150, GINS4, ZC3H14, PTCD2, CEP152, PRXL2C, HMGB1P8, EIF2AK4, WDR62, TRIM59, COA1, ALDH7A1, IPO9, FOXL2NB, PLD6, ZNF286B, ZNF544,
SF3B3, DPF1, MPHOSPH9, NEK4, ZNF7, XPNPEP3, ZCCHC4, FAM161A, LYRM4, TUBGCP4, CENPL, MEMO1, UTP15, DDX25, METTL8, LCA5L, MMS22L, THEM4, RCN2, SLC35D4, SLC25A30, LRRC8E, FBXO22, PAXIP1, GVQW1,
PCNX4, RAD51D, DDX10, TBC1D30, RAET1E, GNB5, ZRANB3, GTF2H3, TSPAN10, ICE2, KNOP1, ZNF430, GMEB1, ZGRF1, ZNF684, EMC1, TTC8, TLCD5, CEP135, TMEM120B, MOCS3, CDAN1, XRCC2, C1orf216, NEK2,
STKLD1, STK3, CYP3A43, POLR1A, DPF2, DDX55, ELMOD1, SRRD, NFXL1, TYW5, HOGA1, POLE, UTP20, AC156455.2, CA14, NMD3, MLANA, RNFT2, WDR76, DRC3, CLBA1, XPO5, MIR9-1HG, CFAP263, CDIN1,
POLR3K, RPAIN, NOC3L, MORN4, DMBX1, FBXO27, FBXL2, ANKLE2, MCPH1, SEMA4F, HDIP1, KICS2, RAD54L2, HHLA1, RAB36, NUP35, METTL6, USP49, MTBP, KCNJ14, NRDE2, MRPS17P1, ACSBG1, ZNF37A, URB1,
SCD5, CFAP74, GSTCD, PNPT1, MRPS23, CIMIP5, GMPS, ZNF557, C16orf95, TIPIN, FANCM, DSTYK, IFT22, RTL10, WDHD1, TAF8, PXYLP1, CNOT7, AFG2A, STIL, ZBTB8A, NLN, ABHD1, KIAA1549, BCL7A,
KCNA7, PHAX, GPALPP1, NF2, B3GALNT2, RNF8, RPP14, SGO2, AC025335.1, SLC4A5, RPS6KL1, RNGTT, CHEK2, TEX10, CSPG4P12, RAD9B, TBC1D24, HACD3, NAA15, POTEI, FCF1, WDR12, HEATR6, CDH15, NME7,
CMSS1, POLR1B, ZNF713, PPAT, AGO3, SHQ1, ZNF621, LETM2, ZNF200, SCAI, MTO1, LRRC2, MCOLN3, RPUSD4, GTSE1, NPFFR1, PCDHA9, SRCIN1, PAFAH1B2, RP11-229P13.2, PNO1, RP5-1063M23.3, AC004381.6, RNF222, SLC29A4,
LRGUK, RP11-307A17.2, CFAP92, WDR31, ZBTB35, NPHP1, KCTD19, EPHX4, ZNF778, USP37, TRIM72, PLK4, KNL1, STK33, BIRC5, KIF18A, CTC-539A10.7, GEMIN2, MCM10, DNAL1, ZSCAN2, NUDCD2, ATP8B3, DDB1, ZNF670-ZNF695
